Organism: Homo sapiens
Source: Enrichr library Rare Diseases AutoRIF Gene Lists
Set type: genes associated with a disease
Resource: https://amp.pharm.mssm.edu/geneshot/

Genes (36):
PTEN, BORA, TEF, HFE, SOX2, MAOA, HTT, MPG, DET1, TG, MEIS1, KATNAL2, SKOR1, BTBD9, PRKN, PRL, UTRN, F3, NTS, IMMP2L, MAOB, GPI, MYT1, MAP2K5, GRM5,
PTPRD, MPHOSPH6, AUTS2, SEMA6D, NPL, SRC, NOS1, TOX3, AURKA, CNTNAP2, EPCAM

Set: Restless legs syndrome susceptibility to 5
